# negative regulation of monocyte extravasation (GO:2000438)

Organism: Homo sapiens
Source: miEAA, GO Annotations indirect mature

microRNAs (10):
hsa-miR-223-5p, hsa-miR-297, hsa-miR-30c-5p, hsa-miR-423-5p, hsa-miR-4325, hsa-miR-501-3p, hsa-miR-502-3p, hsa-miR-511-3p, hsa-miR-567, hsa-miR-6867-5p
